Organism: Homo sapiens
Source: KEA3, ARCHS4.coexp library
Content: genes co-expressed with the kinase across public RNA-seq samples

Co-expressed genes (299):
ABI2, ACTL6B, ADD2, ADGRB3, ADGRL3, AKAP6, AKT3, AMPH, ANK2, ANK3, ANKRD36, ANKRD46, ANKS1B, APBA1, APBB1, APC, ARHGEF9, ARNT2, ARPP19, ASXL3, ATAT1, ATCAY, ATL1, ATP2B3, ATP6V1A,
ATP8A2, ATP9A, BEX1, BEX2, BEX4, BEX5, BLCAP, BSCL2, BTBD8, CACNA1E, CACNB4, CADM1, CADM2, CADPS, CALM1, CALM2, CAMK2N1, CAMKV, CAMSAP2, CAMTA1, CCDC184, CCDC88A, CDH8, CDK5R1, CELF4,
CELF5, CHL1, CLASP2, CLCN4, CLIP3, CLVS2, CNKSR2, CNTN1, CNTNAP2, CPEB3, CREG2, CRMP1, CSRNP3, CTNNA2, CTNND2, CXADR, DCC, DCLK1, DCX, DGKB, DLG2, DLGAP1, DNAJC6, DNAL1, DNER,
DNM3, DOCK3, DOK6, DPYSL2, DPYSL5, DYNC1I1, DZIP3, ELAVL2, ELAVL4, ELMOD1, ENO2, ERC2, FAM171B, FAT3, FAXC, FBXL2, FEZ1, FGF14, FNBP1L, FRMPD4, FRRS1L, FUT9, FXYD6, FZD3, GABBR2,
GABRA1, GABRA4, GABRA5, GABRB3, GABRG2, GAP43, GDAP1, GET1, GLRA2, GNAO1, GNG2, GNG3, GPM6A, GRIA1, GRIA3, GRIA4, GRIK2, GRIN2B, GRM1, GRM5, GSTA4, HCN1, HECW1, HPCAL4, HS6ST3,
HSPA4L, INA, JAKMIP2, KALRN, KCNC2, KIAA0408, KIAA1549L, KIDINS220, KIF1B, KIF21A, KIF3A, KIF3C, KIF5A, KIF5C, KIFAP3, LMO3, LONRF2, LRP1B, LSAMP, LY6H, MAGED4B, MAGEE1, MAGEH1, MAGI2, MAP1B,
MAP2, MAP6, MAPK10, MAPT, MARCHF6, MARK1, MICU3, MINDY2, MLLT11, MORN4, MSANTD3-TMEFF1, MYEF2, MYT1L, NALCN, NALF1, NAP1L2, NAP1L3, NAP1L5, NAPB, NBEA, NCAM1, NDFIP1, NDRG4, NEFL, NELL1,
NEXMIF, NLGN1, NMNAT2, NOVA1, NRCAM, NREP, NRXN1, NRXN3, NSG1, NSG2, NTM, NTRK3, OLFM1, OPCML, OXR1, PAK3, PAK5, PCLO, PEX5L, PFN2, PGAP4, PGM2L1, PHYHIPL, PJA2, PKIA,
PLCB1, PLPPR4, PNMA2, PNMA8A, PPFIA2, PPP1R9A, PPP2R2B, PREPL, PSD3, PTPRD, RAB3C, RAB6B, RAB9B, RALYL, RBFOX1, RBFOX2, REEP1, RGS7BP, RIMS1, RIMS2, ROBO2, RTN1, RTN3, RTN4, RUFY2,
RUFY3, RUNDC3B, RUNX1T1, SCN2A, SCN3A, SCN3B, SCOC, SEPTIN3, SERINC1, SEZ6L2, SGIP1, SHANK2, SHC3, SHTN1, SLC17A6, SLC4A10, SLC7A14, SLC8A1, SLITRK1, SLITRK4, SNAP25, SNAP91, SPAG16, ST8SIA2, ST8SIA3,
STMN1, STMN2, STMN4, STOX2, STXBP1, SULT4A1, SV2A, SVOP, SYT11, SYT13, SYT4, TAGLN3, TCEAL2, TCEAL5, TCEAL7, TERF2IP, TM2D3, TMEM130, TMEM14A, TMEM178B, TMEM35A, TMEM59L, TMOD2, TRIM2, TRIM9,
TRMT9B, TSPAN7, TTC3, TTLL7, TUB, TUBA1A, TUBB2A, TUBB2B, TUBB3, TULP4, UBE2QL1, UCHL1, UNC13A, UNC79, VSTM2A, WDR47, WSB1, XKR4, XPR1, ZC2HC1A, ZCCHC12, ZFHX4, ZNF25, ZNF385D

Kinase: CDKL2 (cyclin dependent kinase like 2)
